Organism: Sus scrofa
Source: miEAA, miRBase Cluster precursor

microRNAs (2):
- ssc-mir-199b
- ssc-mir-9822

microRNA set: chr1 302681826 302681971
